Organism: Bos taurus
Source: Gene Ontology annotations
Aspect: biological process
Evidence codes: ISS sequence or structural similarity

Genes annotated directly (1):
- CIDEC (cell death inducing DFFA like effector c): involved in, ISS

Further genes annotated to more specific terms (8):
APOC3, GPLD1, PAK4, PLIN5, SIK1, SIRT1, SORL1, TMX1

GO term: negative regulation of triglyceride metabolic process
Any process that decreases the frequency, rate or extent of the chemical reactions and pathways involving triglyceride, any triester of glycerol.
Identifier: GO:0090209
Parent terms: is a negative regulation of lipid metabolic process; is a regulation of triglyceride metabolic process
Regulates: negatively regulates triglyceride metabolic process
Child terms with annotated genes: negative regulation of triglyceride biosynthetic process (3); negative regulation of triglyceride catabolic process (5)
